# muscle cell of prothoracic dorsal oblique muscle 2

Organism: Drosophila melanogaster
Source: FlyBase phenotype annotations (phenotypic class, or the anatomical structure affected)

Any muscle cell (FBbt:00005074) that is part of some prothoracic dorsal oblique muscle 2 (FBbt:00058335).

Genes whose perturbation gives this phenotype (2):
- Dr (Drop): Dr<Δ68> PMID:9486795
- numb (numb): numb<1> PMID:12756185; numb<15> PMID:16139215

Identifier: FBbt:00000504
Synonyms: muscle cell of prothoracic dorsal external oblique muscle 1; T1 deo1 cell; T1 DO2 cell
Parent terms: is a prothoracic dorsal oblique muscle cell; is a muscle cell of dorsal oblique muscle 2; part of prothoracic dorsal oblique muscle 2
